Organism: Drosophila melanogaster
Source: FlyEnrichr library GO Molecular Function 2018
Set type: genes annotated to a Gene Ontology molecular function

Genes (80):
ArfGAP1, ArfGAP3, Asap, CdGAPr, CenB1A, CenG1A, CG12241, CG16896, CG1695, CG17883, CG34408, CG4041, CG42390, CG42795, CG5521, CG5916, CG7742, CG8155, CG8243, CG9175, conu, cv-c, Dhit, drongo, Evi5,
GAPcenA, GAPsec, gig, Git, Graf, Iml1, l(2)gl, loco, Nf1, norpA, Nup358, Nup50, Ocrl, Orc6, PlexA, plx, pre-mod(mdg4)-AD, Rab19, Rab3GAP1, RacGAP84C, RanBP3, RanGAP, RapGAP1, RasGAP1, RhoGAP100F,
RhoGAP102A, RhoGAP15B, RhoGAP16F, RhoGAP18B, RhoGAP19D, RhoGAP54D, RhoGAP5A, RhoGAP68F, RhoGAP71E, RhoGAP92B, RhoGAP93B, RhoGAPp190, ric8a, Rlip, RN-tre, Sec23, sky, tbc, Tbc1d15-17, TBC1D16, Tbc1d22, TBC1D23, TBC1D5, TBC1d7, Tbc1d8-9,
Tbcd, Tomosyn, tum, vap, wkd

Set: GTPase activator activity (GO:0005096)
